Pathway: thio-molybdenum cofactor biosynthesis
Species: Homo sapiens
Database: HumanCyc, ConsensusPathDB

Genes (1):
- MOCOS (molybdenum cofactor sulfurase)
